Organism: Saccharomyces cerevisiae
Source: TFLink, small- and large-scale evidence

Targets (349):
FZF1 GDB1 SRL4 SOR2 SCW11 CYC3 CHO1 PAU4 NDJ1 COX23 COX13 PAU16 IZH3 JEN1 SAM2 MSB2 MAM33 SUR2 THI20 STE2 COX15 HSP12 RDI1 STI1 REE1
RAD16 ARL1 GAL2 SSA4 MIG3 HSP26 RSN1 THR4 COX12 FMP23 NUT2 PIR3 SHH3 FRE4 USB1 OM45 RIP1 NCE103 ADH6 SHR5 BIO3 RPS30B PAU8 AQR1 PDR12
PHO12 ATP14 HSP33 KGD2 HXT1 YHP1 TOS1 SNA2 MDG1 CDS1 SPO21 IZH4 HSP104 TUB2 CYT1 DIP5 KAR5 PCL5 THI12 PAU17 RTC3 TIP20 SRL3 CYC1 BAR1
HXT15 ILV2 GPM2 GSM1 CWH41 ATP2 MPH2 PAU10 PES4 BLS1 SPS100 GUP2 PRO1 HAP4 SHC1 VBA3 SHH4 SET4 MRX11 AGX1 DEF1 BER1 RTS3 SUC2 ADK2
HIM1 SNC2 SST2 PDC6 PHO3 SAE3 RNR3 IMA1 RNP1 HXK2 HXT10 GAL3 RTA1 ISU2 PAU6 PCK1 ABF2 GPP2 THI13 MEF2 COX5A GLC3 HSP31 PNS1 MCH2
YPS3 DCS2 THI7 HMS1 NDI1 PAU15 HST2 YCT1 PUF3 MST1 SPE1 MRPL13 ATP5 RPL29 YET2 DIT2 PHM7 FMP48 SPO74 PHO89 MST28 WTM1 PAU7 ICS2 COX4
ALD3 MEF1 CMC1 STP4 VPH1 MAL33 SNO4 ALD5 PFK27 HXT2 CDC48 COX6 NMA1 DIT1 RTT109 TFS1 ATP11 STE6 HOS2 SCW4 AAC1 SPG4 HOR7 SPI1 CDC36
GSY1 PAU22 UPS2 HXK1 GAC1 SSA3 CWP2 PAU18 AGA1 UGA3 INO1 RPN4 PAU14 SIP5 USV1 YME1 QCR8 GTT1 YHB1 PHO5 DER1 GIT1 RSB1 UPS3 MUP1
SUE1 GPP1 NUP42 YTP1 RIM8 TDH3 CHS5 TRX1 ATG27 RSM10 MIG2 PDR15 ODC1 URH1 SDH2 PET111 MMP1 COR1 CAT8 HSH155 DDR2 AQY2 ECM13 PAU3 ARO10
COS111 PHD1 THI72 HBT1 OYE3 SUR1 ARO9 XYL2 POC4 PUT1 AIF1 PHO90 MSR1 QRI5 SGA1 TRX2 GRX4 PHO11 RLI1 ICT1 MDM35 PST2 COX9 ACH1 GRE2
ATP20 MLF3 PDR10 SRT1 SOL4 PAU5 TOS8 GAD1 TDH1 MBA1 GEP3 BOP2 QCR7 PAU19 TIP1 COX11 PDR11 SFG1 FRM2 TOM70 MAE1 MPD1 PUT4 PDC1 DDR48
FDH1 PRM5 AGP2 CUP9 MRPL35 FRE1 CTT1 PCL7 CWP1 HXT17 PRM2 FIT2 MRPL15 LPX1 TKL2 TIS11 TIM11 SPH1 ESBP6 ERO1 NAM9 MRPL23 HUR1 NDE2 HXT5
ATP12 TIM18 ISF1 KGD1 AIM33 ENO2 TOS3 ATP3 GCN4 MRF1 ENO1 NMA111 NKP2 TMA16 OLE1 ELP6 TMA10 TSA2 TPM1 WSC4 CAT2 PUB1 HSP30 TIR3 FMS1
PDC5 PAU11 SSA1 SPS4 TRR1 RNH203 RCK1 PAI3 PEX18 ARI1 NCP1 ERG9 PAU1 KRE9 TSR3 HSP32 CPR1 TDA4 AGA2 YGP1 MRPL8 BET1 SFC1 POR2

Transcription factor: GAT4 (Gat4p)
